microRNA set: NONHSAG004004
Species: Homo sapiens
Database: miEAA, NPInter mature

microRNAs (37):
hsa-miR-182-3p, hsa-miR-378h, hsa-miR-422a, hsa-miR-330-3p, hsa-miR-136-3p, hsa-miR-130a-3p, hsa-miR-409-5p, hsa-miR-130b-3p, hsa-miR-3666, hsa-miR-340-5p, hsa-miR-200b-5p, hsa-miR-378c, hsa-miR-378e, hsa-miR-378f, hsa-miR-301a-3p, hsa-miR-144-3p, hsa-miR-378i, hsa-miR-410-3p, hsa-miR-488-3p, hsa-miR-103a-2-5p, hsa-miR-375-3p, hsa-miR-376b-3p, hsa-miR-200c-3p, hsa-miR-6835-3p, hsa-miR-378b,
hsa-miR-129-5p, hsa-miR-491-3p, hsa-miR-374a-3p, hsa-miR-382-5p, hsa-miR-378d, hsa-miR-454-3p, hsa-miR-376a-3p, hsa-miR-4295, hsa-miR-374b-3p, hsa-miR-301b-3p, hsa-miR-429, hsa-miR-378a-5p
